Organism: Canis lupus familiaris
Source: Gene Ontology annotations
Aspect: molecular function
Evidence codes: IEA electronic annotation

Genes annotated directly (1):
- BAK1 (BCL2 antagonist/killer 1): enables, IEA

GO term: porin activity
Enables the transfer of substances, sized less than 1000 Da, from one side of a membrane to the other. The transmembrane portions of porins consist exclusively of beta-strands which form a beta-barrel. They are found in the outer membranes of Gram-negative bacteria, mitochondria, plastids and possibly acid-fast Gram-positive bacteria.
Identifier: GO:0015288
Synonyms: porin
Parent terms: is a wide pore channel activity
